Organism: Homo sapiens
Source: GenCC gene-disease validity submissions

Genes (1):
- PET117 (PET117 cytochrome c oxidase chaperone): limited (unknown, Labcorp Genetics (formerly Invitae)) PMID:28386624; limited (autosomal recessive, PanelApp Australia) PMID:28386624

Disease: mitochondrial complex IV deficiency, nuclear type 19
Identifier: MONDO:0033654
